translation elongation factor activity
Xenopus laevis, Gene Ontology annotations

Functions in chain elongation during polypeptide synthesis at the ribosome.

Identifier: GO:0003746
Parent terms: is a translation factor activity
Aspect: molecular function
Evidence codes: IEA electronic annotation; ISS sequence or structural similarity

Genes annotated directly (1):
- gfm1.L (G elongation factor, mitochondrial 1 L homeolog): enables, IEA; ISS

Genes annotated directly: enables, IEA (15):
eef1a2.S, eef1d.L, 42sp50.L, eef1a1.L, eef1a2.L, eef1a1o.L, eef1b2.L, tsfm.L, eif5a2.L, eef1g.S, eif5a2.S, eef1g.L, eef1a1o.S, eef1a1.S, eef1d.S
